Organism: Schizosaccharomyces pombe
Source: Gene Ontology annotations
Aspect: molecular function
Evidence codes: ISO sequence orthology

Genes annotated directly (1):
- tgp1: enables, ISO

GO term: glycerophosphodiester transmembrane transporter activity
Enables the transfer of glycerophosphodiesters from one side of a membrane to the other. Glycerophosphodiesters are small molecules composed of glycerol-3-phosphate and an alcohol, for example, glycerophosphoinositol.
Identifier: GO:0001406
Parent terms: is a organophosphate ester transmembrane transporter activity
